OMIM Gene-Disease Associations
Organism: Homo sapiens
Source: Harmonizome
Disease- or phenotype-causing gene mutations for heritable human diseases or phenotypes curated from biomedical publications

precocious puberty, male: LHCGR
?testicular microlithiasis: SLC34A2
  The deposition of calcium phosphate microliths within the seminiferous tubules. (Human Phenotype Ontology, HP_0012215)
bernard-soulier syndrome, type a2 (dominant): GP1BA
nephrotic syndrome, type 7: DGKE
colorectal cancer, hereditary nonpolyposis, type 8: EPCAM
anemia, neonatal hemolytic, fatal and near-fatal: SPTB
cardiomyopathy, dilated, with woolly hair and keratoderma: DSP
?thromboxane synthase deficiency: TBXAS1
?mental retardation, x-linked 91: ZDHHC15
dementia, familial, nonspecific: CHMP2B
ulnar-mammary syndrome: TBX3
von willebrand disease, types 2a, 2b, 2m, and 2n: VWF
transient erythroblastopenia of childhood: TEC
mental retardation, autosomal dominant 15: SMARCB1
cardiomyopathy, familial hypertrophic, 12: CSRP3
hailey-hailey disease: ATP2C1
  OMIM mapping confirmed by DO. [SN]. (Human Disease Ontology, DOID_0050429)
hypogonadotropic hypogonadism 14 with or without anosmia: WDR11
optic atrophy 3 with cataract: OPA3
cone-rod dystrophy 6, 60177: GUCY2D
xeroderma pigmentosum, group c: XPC
seckel syndrome 4: CPAP
nephrotic syndrome, type 1: NPHS1
mental retardation, autosomal recessive 18: MED23
hemophagocytic lymphohistiocytosis, familial, 4: STX11
{major affective disorder-7, susceptibility to}: XBP1
foveal hypoplasia 1: PAX6
charcot-marie-tooth disease, type 2d: GARS1
hypoplastic left heart syndrome 1: GJA1
myoglobinuria, acute recurrent, autosomal recessive: LPIN1
[protein z deficiency]: PROZ
